Organism: Homo sapiens
Source: Enrichr library DepMap WG CRISPR Screens Sanger CellLines 2019
Set type: genes whose CRISPR knockout reduces the fitness of a cancer cell line
Resource: https://depmap.org/

Genes (510):
DPY30 IFNL2 MRPL48 ATP5F1B PEX10 WARS2 MRPL40 DNAJC9 PRB1 USP1 RTCB NFYB ATP5F1C AURKAIP1 POU2F1 BCS1L ZCRB1 NUDCD3 CCDC12 NASP SIVA1 CMTR1 MRPL45 AMD1 DHPS
DNAJA1 UQCRC1 CDK2 POLR3D NDUFV1 MRPS11 KRTAP4-7 GLRX5 NAA38 SLC25A5 DARS2 MRPL20 NAA30 MED26 PGS1 DNAJC11 WFDC9 ECSIT ORC5 CDIPT HUWE1 HIRA HMGB3 KDM8 MT1B
MRPL11 ELP5 NDUFA3 TTF1 UBE2S PLEKHM1 MRPS15 POLR1E PFDN5 PA2G4 PRDM10 SLC25A26 PEX19 DEFB125 MRPL23 DDX51 ACSL3 RNF103-CHMP3 MRPL10 TIMM50 OIP5 GTF2H3 MTG2 MRM2 RRP36
VBP1 AHCY BDP1 ZNF98 SIGLEC11 NSMCE2 ASH2L MRPL49 TRIM37 EXOSC1 MRPS12 OLA1 MRPL47 NDUFAF3 COX6C DIS3 TFAM SREBF1 SFTA2 CENPT ATP5PO IPO7 VARS2 MOB4 NDUFS5
POLRMT PFDN1 MRPS6 KAT7 ARFRP1 LARS2 C19orf53 EMC7 MRPS7 TPI1 RBM10 MOCS3 CEPT1 FNBP4 PNKP LENG8 PTBP1 SNRPC HSCB LRPPRC RBFA CIT SSX1 ELP6 PRPF39
MRPL58 LCE2B UBE2N MRPL17 DIAPH3 ANLN TEFM THG1L CTU2 CYCS ACTB ZNF730 MRPS26 WDR55 SRP72 UBE2W MRPL28 TSEN2 KIF14 H3C8 BTAF1 MRPS31 FIS1 CFL1 SARS2
DDX3X CCDC144A SMS ZNF763 REV3L USP7 CXCL11 HYOU1 MRPL33 STARD7 TARS2 C6orf89 MRPL55 HMGCLL1 RPN1 MRPS25 ZNF486 NOLC1 MRPL9 MRPS28 MRPS34 WDR74 SELENOT DNM1L ALG13
ACOX1 WDR24 MCAT TRMT10C SLC39A10 NDUFA8 MCMBP ORC3 ISY1-RAB43 MBTPS2 UQCRC2 ZC3H13 GNB1L ADAT3 LSM10 TCEAL7 MTIF2 KTI12 COX7C COX5B NDUFAB1 SDHD IDH3A MRPS27 ZFP14
ATP5MGL VEZT NDUFS8 MUL1 MRPL44 LSM12 KRAS MRPS16 TFB2M CTU1 CEP55 EEF1G MRPS30 SURF6 SSBP1 ZNF593 VPS13D MRPS33 MPHOSPH6 QRSL1 ISCA1 MRPS5 RMI1 MARS2 TSFM
AP1S2 NOP53 NUMA1 SCAP SASS6 NAE1 CTDNEP1 NOC3L NDUFC2 C1D MED19 OGDH FCER1A EPC2 COX5A METTL17 NR2C2AP NAA35 NSUN4 FLII SPIN2A PRP4K TAF13 PEX16 PGRMC2
CFAP20 RPUSD4 PNISR DNLZ ZNHIT3 VTI1B EMC1 PFN1 TXNRD1 GPHRA TRUB2 WDR7 OXSM NDUFS2 NDOR1 TUBE1 MRPL21 MRPL46 CXXC1 CFLAR GPX4 FNTB PRCC METAP1 MPPE1
MRPL3 AGAP6 CCDC86 TRMT6 MTRF1L GTF2H4 MRPS17 HPF1 PIN4 FASTKD4 AASDHPPT ZNF622 MICOS10 GTF3C3 NGRN FECH RPN2 TOMM20 ATP5PD PSMG2 PEX1 MED8 TELO2 GFM1 EIF4G1
HSD17B10 PEX2 TIPRL EMC3 TSEN34 MRPL16 TMEM41A TAF1D VRK1 GADD45GIP1 PARS2 KRT8 TIMM29 DDX55 HSD17B4 CPSF4 PAICS HEATR3 MRPS24 FARS2 MIS18A MRPL41 ZNF143 MMS19 RAB1B
GAR1 ATP5PB DROSHA MRPL42 STIL TIPARP PIK3R4 ITGB5 PIK3C3 TAMM41 RTTN ELP2 ATAD5 UBIAD1 FTH1 DHX33 GABPB1 YEATS4 H2BC5 PPRC1 TFB1M PYURF MRPL18 PMVK AIRIM
TWNK MVD NDUFA13 MRPL19 NSMCE3 METAP2 CCNB1 SUPT4H1 CPD MRPS35 EARS2 IFNA21 PELO MRPL12 GTF3C5 RRAGA PPA2 SREK1IP1 VPS37A PGK1 ST3GAL1 TTC4 POLR1D MRPL38 LAMTOR2
BCAP29 FASTKD5 TTF2 GATB SMARCA2 CHORDC1 KCTD9 MRPS22 GTF2H2 DEFB129 NDUFA6 FAR2 TMEM126B TACC3 SLC4A7 PEX6 GLRX3 FCGBP H3C11 IMPDH2 WDR83 TUFM CYC1 ZNHIT6 XRN1
VCX2 TPRKB TBCE POLR1G DDX28 FXN PTPMT1 HMGN5 PDSS1 COX6A1 TIMM23 PPP2CA DPAGT1 COX4I1 GTPBP8 INTS5 AARS2 GTF3C4 URM1 PAXBP1 VMA21 TLK2 E4F1 MRPL43 MET
TIMM22 NARS2 TSEN54 EIF4G2 NDUFA9 TSEN15 CYB5B KANSL1 VPS72 SELENOK PINX1 WDR46 MRPL54 ZMAT2 TAF8 NHLRC2 RBM28 NSMCE1 POLG2 MTPAP NOC4L DNAAF10 GFM2 THAP11 RTRAF
FURIN PUM3 DOHH TMEM242 MTFMT NDUFA5 SHQ1 ZNF236 PRKRA WDR48 RARS2 HIGD2A NME2 SRPRB WAC AGR3 PREPL UQCRB HSPD1 MRPL37 AMY1B LGALS9C EAF1 IQCB1 SART1
MRPL39 DDX1 IFNA4 SDHB ACTR1A FDXR ITGAV MBTPS1 TAF5 LAGE3 SRP14 ZNF91 CDS2 UQCRQ COA5 SPRR2G MRPL4 MRPL24 CHD1 WAPL NUP58 TRMT61A ERAL1 RNF40 SUGT1
TOE1 PGAM1 PEX3 MRPL14 LLPH YARS2 XAGE3 SRF NDUFAF1 DHX30

Set: KP-4
